Organism: Mus musculus
Source: miEAA, GO Annotations indirect mature

microRNAs (6):
mmu-miR-136-5p mmu-miR-17-5p mmu-miR-19b-3p mmu-miR-26a-5p mmu-miR-377-3p mmu-miR-7b-5p

microRNA set: glycine transmembrane transporter activity (GO:0015187)
